protein O-mannosylation I (yeast)
Saccharomyces cerevisiae, YeastCyc, ConsensusPathDB

Genes (14):
DPM1, KRE2, KTR1, KTR3, MNN1, MNT2, MNT3, PMT1, PMT2, PMT3, PMT4, PMT5, PMT6, PMT7
